# cohesin complex

Organism: Macaca mulatta
Source: Gene Ontology annotations
Aspect: cellular component
Evidence codes: IBA biological aspect of ancestor; IEA electronic annotation

A protein complex that is required for sister chromatid cohesion in eukaryotes. The cohesin complex forms a molecular ring complex, and is composed of structural maintenance of chromosomes (SMC) and kleisin proteins. For example, in yeast, the complex is composed of the SMC proteins Smc1p and Smc3p, and the kleisin protein Scc1p. In vertebrates, the complex is composed of the SMC1 (SMC1A or SMC1B) and SMC3 heterodimer attached via their hinge domains to a kleisin (RAD21, REC8 or RAD21L) which links them, and one STAG protein (STAG1, STAG2 or STAG3).

Genes annotated directly (2):
- STAG1 (STAG1 cohesin complex component): part of, IBA; IEA
- STAG2 (STAG2 cohesin complex component): part of, IEA; IBA

Genes annotated directly: part of, IEA (7):
RAD21, SMC1A, STAG3, RAD21L1, SMC3, SMC1B, REC8

Further genes annotated to more specific terms (2):
- SGO1 (shugoshin 1)
- SGO2 (shugoshin 2)

Identifier: GO:0008278
Synonyms: SMC/kleisin ring complex
Parent terms: is a protein-containing complex; part of chromosome
Child terms with annotated genes: mitotic cohesin complex (6); meiotic cohesin complex (7)
